Hyaloid vascular remnant and retrolental mass
Homo sapiens, Human Phenotype Ontology gene annotations

A type of persistence of the hyaloid vascular system associated with a retrolental mass that may lead to fetal cataract.

Identifier: HP:0030744
Parent terms: is a Remnants of the hyaloid vascular system

Genes with this phenotype in their diseases (3):
- FZD4 (frizzled class receptor 4): Persistent hyperplastic primary vitreous (ORPHA:91495, frequent)
- NDP (norrin cystine knot growth factor NDP): Persistent hyperplastic primary vitreous (ORPHA:91495, frequent)
- ATOH7 (atonal bHLH transcription factor 7): Persistent hyperplastic primary vitreous (ORPHA:91495, frequent)
